Organism: Xenopus tropicalis
Source: Alliance of Genome Resources disease annotations
Evidence codes: IEA electronic annotation

Associated genes (5):
- hbe1 (hemoglobin subunit epsilon 1): implicated via orthology, IEA based on HBB (Hsa), HBG1 (Hsa), HBG2 (Hsa)
- hbe1.2 (hemoglobin subunit epsilon gene 2): implicated via orthology, IEA based on HBB (Hsa), HBG1 (Hsa), HBG2 (Hsa)
- hbg2 (hemoglobin subunit gamma 2): implicated via orthology, IEA based on HBB (Hsa), HBG1 (Hsa), HBG2 (Hsa)
- LOC101735171 (hemoglobin subunit beta-2): implicated via orthology, IEA based on HBB (Hsa), HBG1 (Hsa), HBG2 (Hsa)
- XB5745823 (uncharacterized XB5745823): implicated via orthology, IEA based on HBB (Hsa), HBG1 (Hsa), HBG2 (Hsa)

Disease: delta beta-thalassemia
A beta thalassemia that is characterized by decreased or absent synthesis of both the delta- and beta-globin chains, which leads to a compensatory increase in fetal gamma-chain synthesis. This disorder results in a microcytic anemia that is clinically mild.
Identifier: DOID:0080773
Synonyms: delta/beta thalessemia; DELTA-PLUS-THALASSEMIA
Parent terms: is a autosomal dominant disease; is a beta thalassemia; is a Delta-Thalassemia
